# ZEB1 (zinc finger E-box binding homeobox 1) (part 2 of 6)

Organism: Homo sapiens
Source: GTRD 20.06
Method: at least one ChIP-seq meta-cluster of the factor in the promoter, -1000 to +100 bp from the transcription start site

Bound genes, continued:
TOR1B VPS37B AASS ADAM28 C19orf44 PSMC1 H2AC21 NDST3 MPP7 MEX3C AP1B1 PCDHGB1 OR5AK3P VCF2 CCDC117 ZNF561-AS1 MT-TD DNAAF11 AC135166.1 SMIM36 ACAP2 CNN1 EIF4B CNIH3 ENSG00000258620
ARID5B SNORD101 ITGAE TSLIG2 CD83 AVPR1B-DT PDE11A PCF11 COMMD3 ZNF280A WNT2B NOC2L ENSG00000259424 AC000041.2 METTL2A BAG1 AC008805.2 ATAD2 FAM133B VSTM2A ENSG00000233473 DPH5 SRSF8 CA13 MIR4716
LMTK1 ENSG00000230124 FRAT2 DAPK1 ZEB2 ENSG00000235910 LOC100129847 EZH1 SLC66A1LP AC003965.2 DERL2 GPRASP3 USP42 KCNQ4 CCDC134 TRNT1 ENSG00000266865 ENSG00000273062 RNF122 NAB2 CRIP3 SNRPF SGK1 DBF4 CUL4B
AC144450.1 ENSG00000150526 ZNF490 ESCO2 NSRP1 CUTA SLC68A1 ENSG00000259088 APBB3 LOC115308161 ENSG00000213650 ZFHX2 SPATA13 PRPF6 DHX57 TMED5 C5orf15 ENSG00000258017 RAB27A AC091133.3 NRGN WWC2-AS1 CREBL2 MACROH2A1 TNRC6A
AL359317.1 RNA5SP278 CLN8 KAZN EXOSC8 S100A1 NT5M MAPKBP1 TRIML1 PABPC4 PRKD2 ENSG00000259602 ENSG00000273154 ENSG00000274116 TCEAL4 FZD6 AC127521.1 FMC1 CCL22 ENSG00000228903 ENSG00000279885 IFIT5 LINC02482 CHCHD6 GALNT18
AC138512.1 LOC100131496 VKORC1 MDGA2 MEX3B RAB19 AL353651.1 ENSG00000249852 PRXL2B SNX16 AC145207.7 ZNF593OS STX10 PRR19 ENSG00000275386 AC079411.1 MST1 EP400P1 AP1S3 GNL3L ATP1A1-AS1 SPAG7 MIS18BP1 MAP3K5 TUSC1
CEBPA-DT HOXC6 ARHGEF17 ALOXE3 CPSF6 JMJD8 DIAPH3-AS1 RPL37P6 HINT2 ZNF695 ENSG00000271361 CLPTM1L TNRC6C-AS1 ENSG00000236591 PTPN11 AC090617.2 HELB ANKRD17 SMIM26 RNF121 AGK-DT FAT3 HIST1H3C ZBTB25 ABHD14A
AC009403.2 TNFRSF21 SCARNA17 ENSG00000278887 TMA7 FO704657.1 GOLT1A ENSG00000277583 AC068672.3 PLA2G6 DGKH MAP3K6 AC005523.1 ATP13A4 MTARC2 MIR3151 FBXL15 ENSG00000272980 ATF3 EIF2S3 KLRG2 SUV39H1 DIRAS2 MIR4710 NUTF2
ENSG00000253865 ENSG00000253348 FKRP ST3GAL1 TRMT2B ZGPAT USO1 SRGAP1 LOC105377329 BAD RNU6-662P ENSG00000231802 RBM42 SACM1L ZNF613 LEPR ENSG00000227295 SAXO2 EIF5B RNF103 PLEKHO1 RGS9BP RYR2 KANSL1 PRKCA
GABARAPL2 CDC42 HISLA KIF18A HRAS RAB6B MTERF1 ZMAT5 CASTOR3P MIR4754 ENSG00000229976 MOCOS ZNF442 EMP1 SLC7A13 SNX3 NDUFB5 LOC124904769 ZNF628 AC103925.1 SPINT1 PPID RNF32 PIP4K2A CFL1P1
AC087752.3 ENSG00000260519 MROH1 TPH1 DLST PLXDC1 LOC105373346 MTHFD1 GMPR2 GABRP ENSG00000237000 ENSG00000237265 EN2 DIAPH1 SEMA7A FILIP1L ENSG00000237004 TBL3 TEN1 HEXA AC006511.4 TDRD3 PROX1 HSD11B1L SH3GLB2
EIF3H AL450992.1 ENSG00000237021 PDIA5 RN7SL371P LOC105372988 PLAT MYL6B GRHL2 NAV1 E2F2 ZNF224 HMGB1 ATG9B PATL1 TTC7B DTX3L QTGAL ODAD1 NUDC CNPY3 MANEAL ZNF277 CCNL1 LINC02392
ENSG00000267321 ENSG00000250264 ENSG00000253794 NEDD9 LOC124903523 ENSG00000272693 ENSG00000225914 FGF9 TM9SF2 RC3H2 PCBP1-AS1 ENSG00000249494 ENSG00000253172 NTAQ1 ENSG00000227556 ENSG00000228481 HSPA12A GRHL2-DT ENSG00000260475 P3H3 SH3TC2 ASPHD2 TMEM145 ENSG00000199815 RFX7
NDUFS7 FAM110A EDF1 DAGLA RPS11P4 RNASET2 SPG11 FARP1 ENSG00000241907 TMEM154 CIART SAA2 NME7 AC022146.2 MT-ND1 TRMO ZNF169 NFYC CYFIP1 PCDH17 GGT1 SVIP MCPH1 LOC124904795 GBP3
HMGB1P49 TEFM SLC17A5 FAM13B KRAS LINC00467 PRKCE FLRT3 ANKRD1 PDLIM5 SNX2 ENSG00000254283 DNASE2 TTC21B AP000317.1 KRT19 GORAB-AS1 LOC100419318 MED16 ANXA7 ABI1 SNAPC4 TUT7 ENSG00000227014 CPEB4
CEBPZ PRKCB SLC39A4 AC015802.4 CREB3L2 SUCLG2 MITF LINC00574 EIF4E2 COPB2-DT ENSG00000254733 WDR5B-DT VCPKMT FGD4 ENSG00000260031 ENSG00000228817 CFAP20 TOX2 ENSG00000283208 CRIPTO ZNF609 GABRB1 ABI2 FYN QNG1
TAB3 NFKBIA SLC35A3 ACADSB LOC124906340 GINS2 ENSG00000227383 SLC35H1 PIGG FUT6 INAVA DNMT3B ATXN7L1 SS18L2 ZSCAN22 HINT1 GIT2 STRIP2 STX5 SMIM1 KBTBD3 EEF1D AL049775.2 IRF2BP2 ZNF322
VPS50 CDC25B TRMT5 COX8CP1 HOMER3 TLN1 KHSRP RABGAP1 CD99 AC002551.1 MIR4530 ZNRF3-AS1 ZFP3-DT GCNT1 ENSG00000271576 RNA5SP492 CAPN12 TRIM4 ENSG00000226949 ENSG00000248538 PPP1R16A MLST8 RNF44 YRDC PRH1-PRR4
DKK3 CITED2 HGH1 KLF14 AP5M1 ENSG00000238290 ZNF473-AS1 HMG20A NME9 AC002310.2 UPF3B RGS9 ASB6 ARSK HYLS1 AC073176.1 FAM66B RAP1GAP ZNF462 OR5AC4P MYL12B ARRDC4 HSD17B10 RP1 TBC1D2
CCDC142 AL162595.2 DYNC2I1 ENSG00000229612 STEAP2 ENSG00000280397 ZNF658 SLC8B1 LRRN4 RPL9P27 AOX1 DLX2 XRCC6 CEP85 LOC100420647 GGA1 TVP23A PDLIM4 RASSF6 PSAP AC002310.4 QARS1 PNKD SYNPR ENSG00000273084
SFTA2 PCDHGA11 ENSG00000260729 CHD6 ENSG00000237259 OSM LINC01128 CAPZB CCDC184 PDS5A CDC7 AARS2 HAX1 ZNF791 BMS1P4 TMEM267 ENSG00000267348 LGALS13 STPG4 LOC124905134 MIR4526 LOC101927468 TEDC2 PBXIP1 ZNF778
PRX ANKIB1 ARHGEF6 YPEL1 IFT27 LINC02139 EZR-AS1 RABIF ENSG00000256826 CLCN5 AC025162.2 PTPDC1 CLTC DGKQ TUBE1 ENSG00000255992 ENSG00000238132 TSNAX ENSG00000236869 PIGL ANKRD7 LINC02749 ENSG00000241385 CAP2 PFKP
ENSG00000249590 CCDC77 ENSG00000251550 AL354836.1 RASSF7 ADGRB3 PGF INMT DDB2 Z94721.1 ACOXL IST1 PITX1 BRICD5 IGHD3-9 ENSG00000259215 ALPK2 OR2A14 CDK14 CCDC174 EVL ENSG00000233509 NYAP1 SNU13 ENSG00000254692
ENSG00000279362 AC022596.2 MED7 ZNF768 ENSG00000272277 C1QL1 ENSG00000238045 TMEM200B IDH1 VEGFA AS3MT FLYWCH1-AS1 RNU6-1102P LINC00928 ZNF8 ELF1 PRSS16 LINC03015 IRAG2 DLG3-AS1 DHRS3 CCDC8 PRC1 NAA30 ARF5
ZNF577 PLEKHB1 AC010976.1 ZSCAN23 ICAM2 MMP28 DCLRE1B RPL29 MYO1B-AS1 LINC01465 SNORD118 IGHV4-34 DISC1 AC020765.2 ATP5ME FASN VPS8 ENSG00000265799 AC010857.1 NLRP10 VARS1 EDN1 MIR6089 CHCHD3 ENSG00000258674
SF3B2 NBEAL1 ENSG00000236325 RCCD1 ZFX ENSG00000264589 RPL31P28 SUN1 CTSD GPX4 ENSG00000224713 ENSG00000270434 ZNF671 ENSG00000260018 ZFP57 CDC6 TPCN2 NR1I3 LOC124903670 CDON ENSG00000270822 COPB2 DOCK10 LINC01926 ENSG00000259664
RPL21 THRA MIR6788 TFPI2 CNN2 LEF1-AS1 LOC105372321 AC012456.2 TUBB8 RPL19P14 UBE2Q1 AC106739.1 AL592494.2 RNLS ANKRD42 ZNF580 ENSG00000233143 SUGT1P3 TPI1 CEP83-DT AC005256.1 SCN3B PHACTR4 FBXO17 TSNARE1
MHENCR IL12A ZHX1 OAZ3 GLIPR1L1 CP BBS1 KCTD1 AL355803.1 SLIRP-OT1 MIR3690 AL035420.2 IGF2BP2 ENSG00000244560 MRPS31P5 MCM3AP CIRBP-AS1 AGK ENSG00000243024 SLC27A1 AC074044.1 SPACA9 ABHD17A TAF9 GPR146
BRD7 AL135905.1 LCP1 MTREX CIT RN7SL399P FOXO4 SFRP1 ENSG00000279049 LINC02643 C1orf220 MFF EPHX2 EMD H3C12 ATP5MC2 CRCP SNORA48 CFLAR UBA5 ENSG00000249311 ENSG00000215452 ENSG00000253257 LINC01229 SPRTN
ZKSCAN7 AC243965.2 E2F6 DPH6 FAM199X ZNF567 ALKBH5 EDEM3 H4C11 B4GALNT1 NUMBL MINDY2-DT RILPL2 MAGI2 CLGN INGX FOXS1 ARHGAP27 ENSG00000172746 ENSG00000224220 IDH1-AS1 CIDEC ZNF239 MAD2L1BP PPP4R3B
PGD AL357172.1 SOCS2 RALGAPA1 AP003068.1 RHOD LMO3 ZNF563 ZSCAN12 FKBP4 CRY1 MED26 FAM216A SRP9 LOC105371789 ZMYND12 AC114956.1 ENSG00000235021 PPP1R13B RN7SL688P SMIM20 CCDC63 PILRA TTI1 CHRNG
ENSG00000226652 BCL9L SLC25A20 IGSF3 ENSG00000156273 DCSTAMP MT1F ST20 LOC101929269 RPL23AP8 RNF185 ENSG00000229112 RASGRF2 DTD2 ENSG00000231762 SDC4 RAB3IP ENSG00000213536 ZNF346 SELENOP ENSG00000266955 ENSG00000278914 ENSG00000272523 ENSG00000204860 TNFSF15
ATF5 PRRG4 GALNT4 PLCE1 TPT1 TG ENSG00000272822 PKN1 EIF3E ARIH2OS H2AC4 NKX2-1 SDHAP1 TNFSF12-TNFSF13 LOC100996437 C1orf54 RBM3 PUDP CENPM MRPS9 LIFR FBXO10 ADAMTS7P4 SPATS2L RPS6KA3
COPS9 KDM7A-DT INTS6L-AS1 CCDC112 DALRD3 UFC1 DNAAF6 URB1 WNT7B FAM86HP SORBS1 LRP4-AS1 DDN-AS1 CHCHD4P5 LNC-RHL1 NFIX BRWD1 AC011468.5 NFE2L1-DT GUSBP11 ADAMTS16-DT AC243585.2 IDI2 SLC26A8 SAA2-SAA4
ITGAL ENSG00000277694 ENSG00000277188 NUP98 MUC17 SLC5A3 ENSG00000272969 RNASEK-C17orf49 PYDC1 RFT1 RAD51-AS1 GSAP NMD3 AC007249.1 ALG1L10P PSEN1 MIR7-3HG PPP1R3B STARD8 FDXACB1 ENSG00000267905 ENSG00000272657 DLL1 ENSG00000250309 OR52T1P
RPL15 SAA1 PRKN ENSG00000272677 PHYHIP SNORA16A PATJ TENT5A ENSG00000275784 RUSF1-DT PTPN22 LOC101927588 AL357127.1 FBLN5 AGL MIR425 MAGOH-DT ENSG00000279086 EIF2S1 AL157392.5 TAGAP-AS1 H2BC2P MTERF4 AC007029.1 C6
DYNLRB1 LINC00635 LINC01179 RNA5SP115 MIR3150BHG HAPLN1 MIR4435-2 ZNF606 NKAPP1 AC114956.3 IGFL4 LINC02166 LINC02243 ERGIC2 PECAM1 ENSG00000223559 TTC22 GPR135 TBL1X STUM MIR5188 IFNGR2 POLDIP3 ACTN3 ATP2A1-AS1
GBE1 LINC01140 KCP MAN1A1 AC109347.2 ZNF324B AFG3L1P PELO-AS1 CSF1R NEDD4 ENSG00000279598 IMP3 SUGT1 RNF139-DT RAET1G SLC34A2 LINC02210 MIR6515 ZNF626 BAG2 AMZ1 MIR3650 ENSG00000251131 SLC39A1 CRBN
LRRC37B BPNT1 RAB4B ENSG00000258741 RNU6-951P RPL23AP22 G6PD METTL1 FKBP10 OXNAD1 SMG8 OR10J6P CD99P1 NTHL1 TRIDDENT ENSG00000272921 AC012511.1 RNU6-246P BANP TOGARAM2 ENSG00000267736 VPS51 CTNNA1 GLYR1 PSMA5
HSCB PCGF6 DIAPH2-AS1 AL138831.2 RPS20P29 PPFIBP1 HOXA10 ALKBH3-AS1 IGLV6-57 AC010997.5 KRT18P13 KDR CDK18 METTL14-DT LRP6 PLA2G4D ENSG00000279962 PATL2 RNU7-102P SPAST APOBEC2 SLC25A51 BBS9 CASP1 SOX9
HSD17B11 MRPL53 ROR1-AS1 ENSG00000279250 NAT14 DNAJC6 ZNF687-AS1 ENSG00000231188 ATG13 SSRP1 DCLRE1C KMT5C MAD2L2 AP001107.3 RALB MBIP ANO10 LMOD1 POC1A STARD4-AS1 RPL8 ENSG00000239569 PURA MIR4726 NEU3
TWIST1 RPRD2 RNU6-1099P CRAT ENSG00000279610 ATG10 SNORA50C MRPL22 SF1 VASP COLQ CPS1 F2R LUC7L2 KIF5A CRACR2A AC010198.1 PIGU PNO1 ENSG00000267110 TAOK1 ENSG00000261226 H4C16 VDAC3 AFDN
CEP164 RNF180 AC022364.1 AL163953.1 MIR4782 KIF3A AC104119.1 BTBD19 MTMR7 BHLHE40-AS1 ZNG1B RNH1 C3orf38 ALDH7A1 DNAH7 SAP30-DT REPS1 KLF5 HSPB6 AC006504.7 NDRG4 DNHD1 CNTN5 TM4SF19-AS1 ENSG00000267426
SP1 PRR5 ABHD12B NOL12 NOXO1 CCDC39-AS1 DBI DDIT4L-AS1 ADA2 ENSG00000204060 SMC1A GRIN2A RPS3AP32 ENSG00000281010 PSD4 MRPS12 TM4SF1 RNU1-78P TEX38 GPR166P RAB14 ENSG00000266181 CALCB PIK3CD KHDC3L
PJA2 SRD5A3-AS1 TLE3 H3P41 SLC28A3-AS1 LONRF3 TXNDC16 NDUFA9 GMDS-DT MAFF PCAT18 ANKRD19P S1PR3 AC106892.1 AGAP1 MEI1 RPL38 CEP95 TRAIP RNF128 ZNF181 RAB11A LCLAT1 GBA1 ACTR1A
XKR4-AS1 ENSG00000283043 AC105390.1 CCT2 ENSG00000283352 AQP6 ENSG00000250299 SEC13 IQCK CENPB CPLANE2 ESAM MKLN1 ENSG00000268804 ENSG00000267334 ZFAND3 WDR53 CYSLTR2 AGMAT POLR2G TMEM191B ENSG00000250195 RNF144A ENSG00000265179 AL358472.4
AFTPH UBE2I-AS1 SLC44A3 ENSG00000232824 CCDC88B RPL21P43 EXTL3-AS1 MMACHC KMT5B RAD52 FSD1 CHTF8 FNBP1L RTCB ENSG00000254286 ATG5 DNAJC24 TMEM44 GAS6 ENSG00000224579 ENSG00000261420 MMS19 AUTS2 DHRS12 WDR37
FAM111B MIR4513 LOC124905716 BAIAP3 H3C1 ENSG00000216331 CAPG CSF2RBP1 COX6A1 PGBD1 DPY30 SCO2 TSC22D2 ENSG00000174680 ARHGEF39 NEMP2 GRPEL2 TUT1 FLYWCH1 LOC105379109 HSF4 STAG3L4 PPME1 HCP5 CYB561A3
AC058791.1 AC005901.1 ENSG00000243961 SLC38A1 DNAI1 FLNC-AS1 ENSG00000261559 RN7SL322P SNRNP35 CD74 LOC100287290 ENSG00000251015 PHYH MYDGF SSU72-AS1 NRG4 ENSG00000196295 UQCC3 SNHG25 HTT-AS RARG C1GALT1C1L RNU2-37P IFNAR2 MECR
BRME1 RALGPS2 ALDH3B2 PRICKLE2 HS2ST1 COL27A1 SETDB2 SIX5 R3HDML-AS1 NAA38 AP4M1 FBXO9 ENSG00000278842 FIRRM DNMBP CFAP298-TCP10L NOP10 NSUN4 PSTK GTF2A1-AS1 REST NKIRAS2 ASCC1 LSM14B IL4I1
POLR2K MRPS2 SPC24 ZDHHC18 MCM8-AS1 EHD4 SRP68 LOC105378933 MOCS2-DT ENSG00000243995 CLTRN HTT SNORA80D HARS1 E4F1 SH3RF3 RBMS1 KLHL6 AL513211.1 ZNF584 GCHFR ZNF692-DT ENSG00000237955 EXO1 LINGO1-AS1
LOC101928008 DARS1 LOC105372703 RPL21P122 PDHX LOC102723971 DRC11L MYCBP2 PHTF2 ENSG00000279478 SNTB2 ENSG00000256377 SHKBP1 PDZPH1P HADH ENSG00000225401 UBE2V1 DNA2 EFNA3 RPL13 LOC105375303 MRPS31 REPIN1 ENSG00000279641 RNU6-1327P
LOC100420534 ADCY7 ST6GALNAC5 ZNF792 CCDC106 ATP1B1 BCL7A SLC35F5 BMP4 ENSG00000235790 ITGB3BP ISYNA1 LINC02391 CTTNBP2 TMEM176B CCRL2 GREB1L-DT ENSG00000253543 ADIPOR1 LINC02739 OGT GLI3 NGLY1 ENSG00000280129 KIAA1671
PCOLCE ZNF16 PDCD2L LOC102723324 ENSG00000252473 GSTP1 THTPA HSD52 RADX GPRIN2 ZBTB38 AL133481.1 EXOSC7 ENSG00000227236 CCNY TOP2B CPT2 ZNF608 LOC124904522 IQANK1 PDRG1 RNU6-2 RN7SL784P USP7 EIF4A2
ENSG00000206828 IL18 BCL2 HSPG2 PAAF1 CTSB ENSG00000213368 POLG2 ENSG00000228804 CHD9NB ADD3 ZFAND1 ADGRB2 AC012313.9 DEDD2 NMNAT1 SH3BGRL3 ENSG00000283430 YAE1 CDCP2 ATP5MC3 SLC46A3 TMEM62 STX4 RBPJ
ENSG00000164393 STXBP2 AL136307.1 GNA12 SLC7A6 LOC105375875 ENSG00000276991 ENSG00000229388 TAFA4 NECAB3 COQ4 ENSG00000272853 ADAM11 SCYL2P1 NDST2 RNU2-17P GNAS SGCA ZCCHC3 RPL31 ADGRL2 EFNA4 COL14A1 ENSG00000268107 ROCK1
MTND5P11 SLC36A1 MORN1 UNC13D GLA STX16 AC018521.3 PDZRN3 TBC1D22B IFFO2 LOC105373888 CNTNAP1 POP7 RNU7-195P TTLL13 GNMT MSTO1 OSGEPL1 CFAP68 DNAAF4-CCPG1 TRIM13 STAG3L3 POT1 ENSG00000234775 METTL26
CD40 SEPTIN9-DT ANKRD23 TMEM50B C5orf24 ENSG00000267422 MAB21L3 SLC20A1 MPDU1-AS1 SPTBN5 STXBP5 AL139246.4 LOC124900268 SELENOI AAMDC FER1L4 SERPINB2 MDC1 SPTB LOC105375483 ENSG00000267180 ENSG00000276309 PPA1 ENSG00000256925 ENSG00000260992
CELF1 OSGIN2 EOMES FCSK GAL3ST1 PCDHA7 ENSG00000269859 ENSG00000233891 ADAT3 SSB KIF23-AS1 OVOL2 CBX5 ADCY3 RAD23B FGD5-AS1 LRFN3 FXYD5 KIF3C ENSG00000276521 SH3TC1 SEC1P AC004466.2 COX19 ZDHHC8BP
AFF1 ENSG00000263370 LUC7L3 ZNF784 AC006441.3 UBQLN1-AS1 ENSG00000257345 ZC3H12D ZNF354A ENSG00000269388 RPL21P80 ESRRA PRKAR2A LOC124902769 ENSG00000279117 SKP2 F2RL1 F8 AC079447.1 ALDH1A1 NT5C3B IBTK CA5BP1 ENSG00000235410 ENSG00000250767
TTC28-AS1 FAAP20 AC025580.3 HACL2 ZFAND4 ZC2HC1C PRKDC ENSG00000268434 AL392046.1 TRIML2 SEC23A KDM3B MIR3142HG ENSG00000279214 RETREG3 ALDH16A1 LINC02851 AL137071.1 TOP3B PRMT7 ENSG00000237557 PDGFC MRPL35 PMS2CL EPS8L1
VPS37D MED1 TRAPPC6A GM2A ENSG00000254610 CBR3-AS1 CHKB-DT LINC02241 PPM1N TNFAIP2 TAS2R1 FER1L5 AC026316.2 ENSG00000275630 METTL23 CFAP97 NHEJ1 PTPRT-AS1 NF1P6 NDE1 KLF16 ZBTB22 LAPTM5 LRRC63 ENSG00000251418
NBPF25P PDZD2 TULP2 NUDT6 INO80B-WBP1 BNIP1 TLCD3B SRSF4 PIP5KL1 TOX-DT EHD3 SLCO4A1-AS1 TNNI3 DPY19L2P2 PBX1 PITPNB SHISAL1 AKAP13 GRB10 MBTPS2 ENSG00000254732 DYNC1LI2-DT KHDRBS2 MIR4482 AC107373.2
ENSG00000128438 ENSG00000263682 MAP3K2-DT ZNF182 ENSG00000254678 DOCK9 CLDN23 ENSG00000279212 NDUFA7 ANKRD54 ARHGAP5 ENSG00000227702 TEAD3 TBC1D8 LOC124902280 ZDHHC20P2 DBF4B C1QTNF1-AS1 SGPP1 RASSF4 MICAL2 TOX4 ZNF667-AS1 EFCAB14 IZUMO4
LOC392787 MIR6769B PDZK1 FAIM GTF2H5 SLC10A3 ENSG00000118976 GATAD2B GXYLT2 TM2D3 MIR4307HG GPR39 CCDC198 UBC EFCAB6-DT ZMYND8 MB21D2 LOC124904917 ENSG00000232355 EXOC8 VTI1A ENSG00000279689 ENSG00000256196 LOC124909376 CNEP1R1
SSC4D PRCC ENSG00000248685 AC099677.4 UQCRB KMT2E MT-ND2 ENSG00000149557 SNHG3 UBOX5 TRIM62 NEDD1 SPATA33 ARMCX3 TANGO6 ZNF503-AS2 AXIN2 SLC52A3 ENSG00000256167 AC239800.2 ANKFY1 LINC02202 ENSG00000260927 ATIC RHOBTB1
KLK2 ENSG00000159239 ATRN NDUFA11 C5orf47 GPR89P ENSG00000259467 YWHAG IL34 TPBG BYSL HDHD2 PLSCR3 ENSG00000259270 ENSG00000267634 RCOR2 SLC35C1 H4C5 LOC729732 ACTR5 ENSG00000279691 SIRT3 RPH3AL IQCH-AS1 UNC79
AC023302.1 AF064860.1 ENSG00000181741 PLIN3 ELL2 AC012462.2 AK7 GDPD1 LINC00304 CDH15 CNTNAP2 AC022509.3 SMARCD2 SMARCA5 LINC01960 RAB3GAP1 MBNL1-AS1 HSD11B2 MIR3939 MDFI RPS26P24 RAB30 FOXN2 CEMIP MIR4525
RNU6-1127P RNF10 ENSG00000224563 ENSG00000197182 SEPTIN7P13 ZNF56P ENSG00000271918 HSD17B14 ENSG00000259050 GRIK1-AS3 TMEM40 TUBGCP5 PMM1 PRKAA1 ENSG00000254929 ACP3 NRDC CD164L2 LINC01251 ITGB5 RND2 FOXN3-AS1 MT-TW PPP4R1 EFCAB7
PRICKLE2-DT CTNNB1 RAB18 ANOS1 TLR3 CCDC169 HYI PAX5 RPS15AP1 ENSG00000238221 CAAP1 CEP68 MISP GRK1 ENSG00000245330 GPR35 TXNDC11 CCDC50 ENSG00000231747 LSM5 MTCL2 TXNL4A GINS1 TRIQK AC012676.3
KCNQ2 RNU4-73P CALCOCO2 TXNL4B MIR6797 SAXO1 LRFN4 ETV2 AC025280.1 GAPVD1 AL031666.3 DNM2 VHL ARHGAP44 SOWAHC RORB MRTFB UMODL1-AS1 ENSG00000230834 ENTREP1 KCNH5 ENSG00000256083 CR2 L34079.3 NSMAF
MRPS14 PTK2B SBNO1 DSEL-AS1 ERCC4 UQCRBP2 DCAF13 VPS45 BNIP3L ENSG00000251438 PLCXD1 MVB12B NUF2 MIR4727 CADPS ENSG00000235214 DTD1 ENO1P3 MIR3150A ZNF594-DT GPR199P DKK1 D21S2088E HAPSTR1 MARVELD3
MINK1 ENSG00000255136 ADPRH IDS PPHLN1 ENSG00000249085 DAPK2 GABARAP STK4 C1orf56 PPP1R14C DTNA PALM LIN9 RAB25 ENSG00000237775 DOP1A SLAIN2 SLC26A6 NRBP1 CNOT7 SRRT ATP6V1G2 IGFBP4 SLC35G2
NUDT14 ENSG00000258677 TMEM42 PHF1 EMC8 GLOD4 ENSG00000277460 LINC02843 AC034102.3 YOD1 AC069287.2 SLC23A2 RRAD CHMP2B RN7SL444P CALHM6 ITGA7 ENSG00000260650 ELF4 GRAMD1C AC109927.2 AL137802.2 NUP85 PAWR ENSG00000254348
PADI2 LINC01802 MAFB ENSG00000249069 CCDC68 DDIT4 ZCRB1 TASP1 ENSG00000280166 ANKRD33B LRATD1 RBM43 SPAG4 KIAA1191 MATK SSR3 GSDMC KIF5C ENSG00000273015 ENSG00000228791 SCMH1-DT HRNR CD276 ENSG00000241462 SHANK2
ENSG00000270342 ENSG00000228683 XPR1 CEP250 ANKZF1 PIAS4 CLIC5 TEPSIN ENSG00000262583 ENSG00000234494 ATP2B2 ROR2 DNAJB4 SNPH ZNF134 MANSC1 ENSG00000204055 ENSG00000224361 PHRF1 MCM3 RHBDF2 ENSG00000275958 ZNF525 ZNF667 FGF19
ZBTB1 LINC00917 ANKRD31 GADD45G FAM228B ZCCHC8 YPEL2 ARHGEF26 EIF2AK2 UBR3 RPS4X PREPL LOC124900275 ENSG00000225730 BTNL9 CPE SSTR5 OSGEPL1-AS1 TRG-AS1 TM9SF3 LSS PROSER3 THAP10 SPMIP4 ESRRG
LOC100422319 CUTC MAP2K5-DT NODAL TNIP2 MYORG WDR49 ENSG00000257323 H1-9P CREB3L3 ENSG00000226200 RNU4ATAC ACSL4 CCDC191 CLDN16 KRTDAP SNAI2 AC011815.1 MRGPRG-AS1 ENSG00000255432 TOMM22 LINC02709 DDERMMAL PIBF1 ENSG00000237945
NPHP4 KLHL3 WDR81 CRYBA2 ENSG00000283040 EHF MIR1470 UBAC2-AS1 RNU6-1028P LINC01132 AC007687.1 VPS13A GPR107 VDAC1 TEX2 LINC02434 ENSG00000283143 SNAI3-AS1 ENSG00000228530 FAM114A1 BCAS1 DHFR2 FXR2 DENND5B-AS1 ATG16L2
PARP8 SPRED2 ENSG00000223899 CEACAM16 PFN4 DGKA ENSG00000260526 STYK1 SFT2D2 PLEC IGLV3-19 PNPT1 NRIP3-DT ATF6-DT ARAP3 ZNF562 NOP53 ENSG00000267654 LINC00869 ENSG00000261215 SOD3 MTMR3 ENSG00000257520 PLEKHA8P1 MARVELD2
ATP8B4 RSL1D1 FLI1 MFN2 LRRC69 TMEM232 MED15P9 ZNF620 ENSG00000251298 FN3KRP OR8K1 NPHP1 ENSG00000279430 ENSG00000226212 CATSPERB CCDC71 CC2D1B NDUFA8P1 ENSG00000250629 CLDN7 MLKL DTNB TMEM248 ATL3 MDH2
TENT4B PELI3 KCNK6 WDTC1 TMEM198B WDR74 CAMLG ANKEF1 TUBA1A CLIC1 ENSG00000267144 COPS8-DT IVD XXYLT1-AS2 ENSG00000229862 YY1AP1 RPP30 SPATA12 ZNF516-AS1 CYP51A1 ENSG00000272869 PCGF2 ERLIN1 HLA-DOB RAB38
MIR1205 PABPC1 EBPL SARS2 EIF3KP2 C8orf76 LIN7A COQ8A TLCD4-RWDD3 FKTN-AS1 MTCO2P20 BPI TMEM109-DT ENSG00000234784 AP007216.2 SEPTIN5 CCDC59 CCDC126 SFT2D1 IDO2 SMPD1 ENSG00000263063 LOC124903398 LAT2 RNF113A
IER2 RPL21P17 IKBKG IL16 RPSAP20 ENSG00000227248 MIEF2 GALNT7 RHOA AC084024.3 ZNF892 PTPN18 BRD10 SLX4 NUCKS1P1 AL357514.1 PDXK ZNF79 CHRNB1 RBM12B-DT ITSN1 VAMP7 SMIM15 ANKRD10 H2BC21
AC010319.3 ATAD3B DNAJC13 KLHL2 MND1 LETMD1 PHLPP2 FZD4 SMUG1 TRAPPC3 SRCAP SSBP3 ZDHHC14 ENSG00000250461 SNHG8 AC145207.6 PLCD1 PI4K2B AL512791.1 PM20D1 ATF7-NPFF DENND1B ZNF511 PPP1R14A DLX4
HDAC10 MIR301B ENSG00000261487 AC005550.1 RBSN GSTA12P STK38 TMEM106C FZR1 EPHB6 ENSG00000270352 ZNF800 GOPC SCNN1G MRPL52 TRIM34 ADAMTS9-AS1 ENSG00000131982 CYB5B PGM3 DPCD AL353801.1 SASH3 DCTN1 KTN1
LAYN TBCA ZNF410 PDE2A GRAMD4 ZNF785 FRA10AC1 SERINC3 TMEM143 SCARNA2 PDE7B F11R PPP2R5C UBE2T CIP2A GAS2L3 AARS1 CEP152 PSMC1P11 OVOS2P KLHDC1 TARS3 ENSG00000233836 CISD3 MAP3K10
ENSG00000248846 SNORD13 SNORD43 DSP-AS1 RSRC2 SNORD2 TBC1D19 MCF2L2 AC008592.4 ENSG00000237054 THSD4 RPL7P50 GUSBP1 GCK AC133550.3 LEMD3 EFCAB11 AP003119.1 STAM2 GOLGA3 PTGR3 MIR4449 COA1 BASP1 PLPPR3
ATP6V1C1 CALM3 USP48 MED30 SHB CBLN2 AHRR WDR18 AC022182.1 ODAPH HSP90B1 C12orf57 DHCR7 ENSG00000260861 CARS2 MIR5093 ZBTB7A TIMM44 PPP3CB-AS1 RN7SL203P PCDHB1-AS1 EXTL2 ZNF582-DT NIPA2 WASF1
Z95114.4 ENSG00000281344 PQBP1 ENSG00000278388 CPAP MEIKIN CSK TATDN1 MIR3181 NELFB DNAAF9 SLC25A22 RBP1 ENSG00000254554 SUPT4H1 ENSG00000258048 LMCD1 LINC00601 AP001180.2 VWCE UBXN1 EPHA3 UHMK1 HSPA1A IQCH
LPAR1 HDX CHAMP1 SCAMP4 NFE4 MALT1 CCR10 TMEM185A UCHL1-DT RDX ADARB1 FOSL2-AS1 RTP4 UBE2F HMCN2 SDC1 GUCD1 SIRLNT RPS6KA1 PRPF19 ENSG00000177337 EID2B ENSG00000253712 ENSG00000162840 LIN54
ZBED5-AS1 ENDOU DMGDH MIR1289-1 AC068196.1 AGAP1-IT1 ZFYVE27 C8orf34-AS1 PACS1 ANKRD39 TMEM131 ENSG00000253917 NEK10 CHRM1-AS1 TMEM14A ENSG00000255073 QSER1 C10orf88B ENSG00000214900 MICOS13 SLC39A10 NREPP2 FHOD1 RNA5SP152 ZC3H6
ALG10 ENSG00000258790 ENSG00000249898 LRP1B BOLA3 TRABD AZIN1 ADAM9 SLC2A11 SLC25A5 VRTN SDK1 THAP11 FLJ33534 PRKCZ FNDC4 SDCCAG8 BET1 ENSG00000223669 SPAG17 AL732314.6 AP000781.1 ENSG00000263366 ENSG00000260249 RPN1
LOC124900409 ENSG00000251508 PCP4 SHROOM2 ENSG00000258466 HECW1 AC113192.3 SNORA63B CSNK2B LOC390251 CUL3 MAGED1 EML2-AS1 PDXP-DT PUM2 AL355001.2 STIM2 STAT5A AC090912.1 SYDE1 RNVU1-22 BBS7-DT ENSG00000267002 GHDC AGPAT4
AL160035.1 PEX6 LANCL2 TMEM163 TP53INP2 ENSG00000279122 PRKAR1B CAPN10 DOCK7 NDUFAF5 HDDC3 RPL15P3 PTTG3P ENSG00000232117 SLC16A9 ANAPC11 JTB-DT LDLRAD4 PRR4 ADORA1 AL157944.1 TRA2B TMEM123-DT CCNC TENM4-AS1
CYP2AB1P ADIG KIFAP3 RNF14 ARAF ANKRD40 KLHL22 SPOCD1 GARNL3 KAT7 AL132857.1 PLAUR FXYD3 UBAP1 AKAP8L MSANTD4 TSPAN2 SYNPO2L TRAK1 TRIP6 MIR31HG MATN1-AS1 ENSG00000270982 ENSG00000264488 PLEKHH3
ABHD14B BCCIP LCOR DERL1 NCAM1 COA6 ZNF382 GPAT4 ENSG00000225511 RNVU1-14 CDYL KANK3 ZKSCAN2-DT SPAG16 JAK2 RETREG1-AS1 MIR5708 ARPC3 MON1A PHOSPHO1 TSKU POU5F1P6 RMC1 NEIL1 HNRNPM
TPO TMEM121B LOC101927687 PRPF40A AIFM1 ENSG00000270316 ENSG00000241228 GSPT1 ENSG00000232983 FPGS ENSG00000269303 CACNA2D1 AL589990.1 ABCD2 PRKAR2A-AS1 LOC124907880 RRP36 ENSG00000267322 ZMYM3 SYMPK ETV1 FBXW9 ENSG00000255198 LOC101927793 ENSG00000274396
ENSG00000267299 METRNL ENSG00000243440 ACER2 ZNF878 SNORA26 ZMPSTE24 ENSG00000260899 DNAJA2-DT ENSG00000270587 ENSG00000267385 COX4I1 NXN HACD2 HPS4 PXYLP1 SP110 NEGR1 ACOT7 THAP7-AS1 SRSF1 ENSG00000278922 TTLL4 WASHC2C DENND6B
NIPSNAP1 GPC5 FBXO45 MTBP CMAS CHST11 CSTF3-DT AP001267.2 MFAP1 ADAMTS3 ARHGEF2-AS1 SNORD25 MIR6508 SLC12A6 ZNF350 MMADHC ARCN1 RNU6-1160P KDM1B LINC02839 HECA EMC6 ENSG00000159712 MRPS30-DT PRKCH
ENSG00000250061 PBX3 ZBTB11 NUP107 GSDMB KCNQ1-AS1 WDR35 PRUNE2 ARFGAP1 CCDC183-AS1 ENSG00000280277 ENSG00000279635 CDC50B HSPA5-DT LINC01260 AC027031.1 AC023403.1 ENSG00000279617 LOC105372705 BMP2K SRRM2 MALL TXN2 NRN1 MNAT1
POLI SBF2-AS1 SENP5 TTC13 ENSG00000228624 SPATA20 LRP2BP CDH2 SUPT3H NT5C1B PNPLA7 LMNTD2-AS1 AC145285.3 ENSG00000175170 MDH1 ZNF548 ENSG00000260488 BCO1 HECTD2 SULF2 CXCR1 LOC101927657 AL360182.2 NUP133 SOX2-OT
CUL2 AC027644.3 RPL18AP6 LOC124905349 PANDAR G3BP1 WASHC4 ZNF714 RRS1-DT MEST SRF ZNF18 PCED1A ENSG00000250979 FAM217B LDLR RUSC2 FAM174C NIPAL3 GNAT3 REXO4 KBTBD8 LTB RAPGEF4 SLC12A9
N4BP1 AL139035.1 ECHDC2 CDK2AP1 BAMBI GAL3ST2 MGAT5B ENSG00000280916 XRRA1 TET3 HEATR5A-DT TPMT MARK4 DUSP10 DNAJC16 SH3GLB1 SH2B2 ZBTB21 TACO1 SLC26A1 PANK1-AS1 HDAC2 U2SURP-AS1 ZNF565 GOLPH3
SP100 NLRP1 KBTBD11-OT1 BAZ1A-AS1 TAF10 MT-ATP8 ENSG00000267174 AP005264.1 ENSG00000230091 ENSG00000266149 GNB1 EDEM1 UMPS ZFYVE26 LINC02587 MIR4999 PELATON PARM1 COL16A1 LRRC7 TMEM8B ELMOD3 DERA SEMA3C ENAH
ENSG00000239828 SLC29A2 RNA5SP424 TMEM35B HABP2 NUDT2 CHSY3 LIMA1 CCNJ ZNF654 SMBD1P STOML1 ENSG00000257114 WDR86 STK26 SMPD4BP ZFP36 ENSG00000267333 RPS6KC1 PAG1 PIP5K1B DBNL PKDCC FBXO38 FAM8A1
ITPR2 MSC-AS1 ZNF559 ODAD3 ATP6V0B RNF166 SLC9A3-OT1 MBOAT7 TGFBR3 STXBP3 NDOR1 ENSG00000267691 ENSG00000260735 SNORD26 FBXO11 GATM AL049833.1 TSC22D3 MBNL2 EEFSEC GCFC2 RABGAP1L SYCE1L AC010980.1 COG2
ERC1 RAB39B RAB5A SMO RNU5E-6P DENND2B PAXBP1-AS1 OSCAR AP001189.5 LOC105377853 AL512625.2 CITED4 RAB8B CARF ACTR3B LNPK MYRIP CIAO3 ORMDL1 APOM ZNF512 UBAP2 FSD1L TTLL7 ELK3
PTPN12 RPL23AP51 ENSG00000256514 STAT3 GNB3 ROBO1 HMGCL LOC100506929 DSCAM SEC61B ENSG00000241572 GLT8D2 NRG1 ENSG00000235944 LINC00528 CASZ1 UBE2V1P5 ZFPL1 ENSG00000271378 HAGLR CDKL5 CCSER1 AC008897.2 IGLV2-23 TGM5
RTKN TNFSF10 PRDX2 EEF1A1 SRSF9 KIF2A CINP HLA-DMB SETX ZSCAN2 SERINC1 ENSG00000235151 NOM1 TMEM168 CLPTM1 ENSG00000257622 MAP2K4 M1AP RNU6-369P TAX1BP1 SNAI3 PLEKHG1 AC021785.1 DDIT4L MAP1A
CABP1 ARMC2 AC002470.1 GABRG1 THAP7 STK11 SPIB TTLL11-IT1 ZNF467 ENSG00000256594 SLPI ATXN7 FOXP4-AS1 HOXD1 ENSG00000228175 ENSG00000283224 RNF115 CDV3 WASF3 ENSG00000263212 ENSG00000271727 CAVIN3 PAX6 AC020891.1 LOC124906209
E2F4 GNB2 LMBRD2 TNFRSF10A PPP1R3D H2BC18 HERPUD2 AL355482.1 CTDSPL2 PDE1C ENSG00000260572 SLC5A4-AS1 SETD1B CBX6 ADGRF3 ENSG00000276089 AC244517.9 ENSG00000271200 ENSG00000250770 CSGALNACT1-AS1 CFAP410 PPP4R3B-DT CCT7 RNF152 SPCS3-AS1
ENSG00000233806 PAPOLA PRPSAP2 DMTF1-AS1 ZFP30 MPP3 AC011611.2 ARHGAP15 SMG1 SLC16A13 AC055811.3 TINAGL1 COX6B2 UTRN ENSG00000245261 FOXO1 CLDN11 USP25 RN7SKP114 LINC02980 COX20 MIPEP AL162497.1 HIF1A ABCG4
RNU6-323P TSN ACTN4 MIR1302-8 ENSG00000282988 SLFN13 ARHGAP20 ENSG00000253555 TIGD6 ZNF587 EZR ZBTB6 DKFZP434A062 ENSG00000236053 ENSG00000239899 ERICH1 TEAD4 ENSG00000241767 AL355526.1 ENSG00000280368 CLDN18 AGPAT3 CMPK2 LOC101928053 AKR7A2
SLBP ZNF337-AS1 AP002358.1 JRK AC084018.2 GLOD5 MTHFD1L RHOT1 MRGPRG ZNF688 NEUROG2-AS1 AP003059.2 FIP1L1 PDE9A TSHZ1 FRMD3-AS1 JCHAIN PPARG ZNF271P KLHDC3 ENSG00000198106 ZNF32 XPA ENSG00000242770 CLCN4
TGFBR2 TBK1 PURB ZBTB44-DT TMEM101 ENSG00000277496 LINC01562 ESRP1 NPAS3 RNU6-1116P POLR3F DUSP6 B3GALT6 GPATCH11 AC007513.1 UTP11 MT-TM DDB1 IL32 CLVS1 ANKRD9 DEGS2 ENSG00000253111 FBXO24 NUDT8
EIF4H TAGLN RRAGB SYTL1 METTL5 ENSG00000271335 MYL6 INAFM1 LINC02901 COX7A2L MT-TL1 ENSG00000282827 AC022113.1 ANKRD26 UBLCP1 ENSG00000228420 ENSG00000251450 ATP8B3 MIR4519 PPP1R3E TACR1 OVOL1 DLGAP1 BLVRA TRIM37
TTLL3 RNA5SP463 AC005005.3 KIF20B LOC105274304 CRADD B4GALT7 SPAG9 ENSG00000267112 CDK6 FAM89B TRMU SRFBP1 ENSG00000231909 TRIP4 DNAJC19 THEMIS2 AC009320.1 ENSG00000232722 AL121890.5 AL139246.5 ENSG00000273004 CXCL12 ERLN NUP210
INTS6L LOC124905119 AC093702.1 CDIPTOSP AC092120.1 PPM1B ZFPM1 PPP1R21 ENSG00000266824 HNRNPAB ENSG00000214145 MPST AC015712.1 CILK1 ANXA8 ZFAS1 AC009570.1 ST6GALNAC2 AP001619.1 AQP4 AC005261.2 RPL35AP CBFA2T3 ENSG00000204709 SEMA4F
IPO7 MT-ND5 MTND4P16 ENSG00000214796 ACIN1 POC5 PPP1R16B BPTF ENSG00000273217 MAZ ENSG00000223774 NFU1 ENSG00000226747 ARHGAP42 ENSG00000273472 NKAIN4 NFXL1 CHD1L DNAJC11 POLR2L PLOD1 AC022509.4 ENSG00000258941 RNF139 RASSF10
